Organism: Homo sapiens
Source: Enrichr library DisGeNET
Set type: genes associated with a disease
Resource: https://www.disgenet.org

Genes (19):
- QDPR (quinoid dihydropteridine reductase)
- CYP2D6 (cytochrome P450 family 2 subfamily D member 6 (gene/pseudogene))
- IFIH1 (interferon induced with helicase C domain 1)
- PDGFB (platelet derived growth factor subunit B)
- FTL (ferritin light chain)
- MFF (mitochondrial fission factor)
- PINK1 (PTEN induced kinase 1)
- DNAH7 (dynein axonemal heavy chain 7)
- XPR1 (xenotropic and polytropic retrovirus receptor 1)
- SLC20A2 (solute carrier family 20 member 2)
- MICU1 (mitochondrial calcium uptake 1)
- PDE8B (phosphodiesterase 8B)
- PDGFRB (platelet derived growth factor receptor beta)
- PRL (prolactin)
- DRD2 (dopamine receptor D2)
- PRKRA (protein activator of interferon induced protein kinase EIF2AK2)
- SLC19A3 (solute carrier family 19 member 3)
- DRD3 (dopamine receptor D3)
- HTR2A (5-hydroxytryptamine receptor 2A)

Gene list: Basal Ganglia Diseases
